vitamin B6 catabolic process
Rattus norvegicus, Gene Ontology annotations

The chemical reactions and pathways resulting in the breakdown of any of the vitamin B6 compounds; pyridoxal, pyridoxamine and pyridoxine and the active form, pyridoxal phosphate.

Identifier: GO:0042820
Synonyms: vitamin B6 breakdown; vitamin B6 catabolism; vitamin B6 degradation
Parent terms: is a water-soluble vitamin catabolic process; is a vitamin B6 metabolic process; is a pyridine-containing compound catabolic process
Child terms with annotated genes: pyridoxal 5'-phosphate catabolic process (1)
Aspect: biological process
Evidence codes: ISO sequence orthology

Genes annotated directly (1):
- Pdxp (pyridoxal phosphatase): involved in, ISO
